Organism: Bos taurus
Source: Gene Ontology annotations
Aspect: biological process
Evidence codes: IBA biological aspect of ancestor; IEA electronic annotation; ISS sequence or structural similarity

Genes annotated directly (8):
- SLC38A2 (solute carrier family 38 member 2): involved in, ISS; IEA
- SLC38A5 (solute carrier family 38 member 5): involved in, ISS
- SLC43A1 (solute carrier family 43 member 1): involved in, IBA; IEA
- SLC43A2 (solute carrier family 43 member 2): involved in, IBA
- SLC6A15 (solute carrier family 6 member 15): involved in, ISS; IEA
- SLC6A17 (solute carrier family 6 member 17): involved in, ISS
- SLC6A19 (solute carrier family 6 member 19): involved in, IBA
- SLC7A8 (solute carrier family 7 member 8): involved in, IBA; IEA

Genes annotated directly: involved in, IEA (9):
- E1BHC0
- SLC1A3 (solute carrier family 1 member 3)
- SLC1A5 (solute carrier family 1 member 5)
- SLC1A7 (solute carrier family 1 member 7)
- SLC25A12 (solute carrier family 25 member 12)
- SLC25A13 (solute carrier family 25 member 13)
- SLC7A10 (solute carrier family 7 member 10)
- SLC7A6 (solute carrier family 7 member 6)
- SLC7A9 (solute carrier family 7 member 9)

Further genes annotated to more specific terms (25):
- SLC32A1 (solute carrier family 32 member 1)
- MFSD12 (major facilitator superfamily domain containing 12)
- SLC38A1 (solute carrier family 38 member 1)
- SLC38A6 (solute carrier family 38 member 6)
- LLGL2 (LLGL scribble cell polarity complex component 2)
- SLC25A38 (solute carrier family 25 member 38)
- SFXN2 (sideroflexin 2)
- SLC1A4 (solute carrier family 1 member 4)
- SFXN3 (sideroflexin 3)
- SLC3A1 (solute carrier family 3 member 1)
- SLC38A7 (solute carrier family 38 member 7)
- SLC38A9 (solute carrier family 38 member 9)
- SLC36A4 (solute carrier family 36 member 4)
- SLC36A1 (solute carrier family 36 member 1)
- SLC38A3 (solute carrier family 38 member 3)
- SFXN1 (sideroflexin 1)
- SLC6A5 (solute carrier family 6 member 5)
- SLC36A2 (solute carrier family 36 member 2)
- SLC6A6 (solute carrier family 6 member 6)
- SLC6A9 (solute carrier family 6 member 9)
- CTNS (cystinosin, lysosomal cystine transporter)
- SLC7A7 (solute carrier family 7 member 7)
- SLC6A20 (solute carrier family 6 member 20)
- SLC1A1 (solute carrier family 1 member 1)
- SLC7A11 (solute carrier family 7 member 11)

GO term: neutral amino acid transport
The directed movement of neutral amino acids, amino acids with no net charge, into, out of or within a cell, or between cells, by means of some agent such as a transporter or pore.
Identifier: GO:0015804
Parent terms: is a amino acid transport
Child terms with annotated genes: beta-alanine transport (1); asparagine transport (6); L-glutamine transport (8); L-cystine transport (4); glycine transport (11); isoleucine transport (2); L-leucine transport (7); proline transport (5); threonine transport (1); valine transport (1); alanine transport (9); serine transport (6); L-cysteine transport (2)
